GLRA3 (Homo sapiens): relations recorded in MSigDB transcription factor motif sets

GLRA3 has its expression controlled by ATP12A; CEBPA; E2F1; E2F4; EGR1; EGR4; HSF1; MIF; RB1; REST; TFDP1; TFDP2.